Organism: Homo sapiens
Source: miEAA, NPInter mature

microRNAs (1):
- hsa-miR-18b-5p

microRNA set: ANKRD20A5P
